Organism: Homo sapiens
Source: DGIdb

Targets (10):
- SCN10A (sodium voltage-gated channel alpha subunit 10): blocker; ChEMBL
- SCN11A (sodium voltage-gated channel alpha subunit 11): blocker; ChEMBL
- SCN1A (sodium voltage-gated channel alpha subunit 1): blocker; ChEMBL
- SCN2A (sodium voltage-gated channel alpha subunit 2): blocker; ChEMBL
- SCN3A (sodium voltage-gated channel alpha subunit 3): blocker; ChEMBL
- SCN4A (sodium voltage-gated channel alpha subunit 4): blocker; ChEMBL
- SCN5A (sodium voltage-gated channel alpha subunit 5): blocker; ChEMBL
- SCN7A (sodium voltage-gated channel alpha subunit 7): blocker; ChEMBL
- SCN8A (sodium voltage-gated channel alpha subunit 8): blocker; ChEMBL
- SCN9A (sodium voltage-gated channel alpha subunit 9): blocker; ChEMBL

Compound: MEXILETINE HYDROCHLORIDE
